Organism: Canis lupus familiaris
Source: Gene Ontology annotations
Aspect: molecular function
Evidence codes: IBA biological aspect of ancestor; IEA electronic annotation; ISS sequence or structural similarity

Genes annotated directly (1):
- BGLAP (bone gamma-carboxyglutamate protein): enables, IBA; IEA; ISS

GO term: structural constituent of bone
The action of a molecule that contributes to the structural integrity of bone.
Identifier: GO:0008147
Parent terms: is a structural molecule activity
